Organism: Homo sapiens
Source: miEAA, miRTarBase mature

microRNAs (25):
- hsa-miR-10a-5p
- hsa-miR-10b-5p
- hsa-miR-1285-3p
- hsa-miR-193a-3p
- hsa-miR-196a-3p
- hsa-miR-3187-5p
- hsa-miR-4252
- hsa-miR-4725-5p
- hsa-miR-4786-5p
- hsa-miR-4793-3p
- hsa-miR-4797-5p
- hsa-miR-508-5p
- hsa-miR-5189-5p
- hsa-miR-5586-3p
- hsa-miR-612
- hsa-miR-6512-3p
- hsa-miR-661
- hsa-miR-6720-5p
- hsa-miR-6849-3p
- hsa-miR-6860
- hsa-miR-759
- hsa-miR-766-3p
- hsa-miR-769-5p
- hsa-miR-7703
- hsa-miR-939-3p

microRNA set: CCDC8
